prefoldin complex
Macaca mulatta, Gene Ontology annotations

A multisubunit chaperone that is capable of delivering unfolded proteins to cytosolic chaperonin, which it acts as a cofactor for. In humans, the complex is a heterohexamer of two PFD-alpha and four PFD-beta type subunits. In Saccharomyces cerevisiae, it also acts in the nucleus to regulate the rate of elongation by RNA polymerase II via a direct effect on histone dynamics.

Identifier: GO:0016272
Parent terms: is a protein-containing complex
Aspect: cellular component
Evidence codes: IBA biological aspect of ancestor; IEA electronic annotation

Genes annotated directly (4):
- PDRG1 (p53 and DNA damage regulated 1): part of, IEA
- PFDN1 (prefoldin subunit 1): part of, IEA
- PFDN6 (prefoldin subunit 6): part of, IEA; IBA
- VBP1 (VHL binding protein 1): part of, IEA; IBA

Genes annotated directly: part of, IBA; IEA (4):
PFDN2 PFDN5 PFDN4 A0A5F8ABS2
